Organism: Homo sapiens
Source: ChEA3 tissue library, muscle
Content: genes co-expressed with the factor in samples of this tissue

Co-expressed genes (300):
GTF3C5, DCTPP1, PARS2, WBP11, MCAT, DCAF15, UNG, MRPL9, MRPS26, ABT1, PKN3, RPA1, C1QBP, KIF22, PPP5C, TMEM177, USP39, DDX28, GEMIN4, EMD, RNPS1, TMUB1, MRPS34, USP21, PPP2R5D,
MLST8, POLR2C, SF3A1, UCK1, ERAL1, SAC3D1, DNAAF5, PAGR1, HDHD5, RFC2, SARS2, BCL2L12, NAXE, BOD1, PDCD2L, CALM3, NUP62, RPA2, ZNF768, BAP1, NSUN5, CDC34, CMTM8, PATZ1, AAMP,
LIPT2, YWHAE, ASB13, GRK6, MAD2L2, CABLES2, UBB, ERI3, GSK3A, IRF2BP1, UBL7, ELP5, CDK16, MRPL10, PELP1, GLDC, LSM4, C10orf95, RPUSD2, SLC35A4, GLO1, DHX30, MCM2, ERCC3, TWNK,
GTPBP3, STOML2, RPUSD3, CLPP, PRPF19, PYCR2, ACTMAP, FIZ1, SERBP1, THAP7, MARS2, TMEM203, PPIF, ZNF282, TIMM17B, PIAS4, TAF6L, SLC25A10, MRPL4, SNRPA, ZNF777, POMGNT2, TUFM, GARIN5A, FUZ,
POLE3, RPL29, HIRIP3, HMBS, RPL8, CDC25A, ZNF787, PMPCA, PSMD3, MRM2, UBQLN4, MRPL12, SNRPB, RNF5, POP7, RABL6, EEFSEC, TUSC2, NAA10, MCM7, YTHDF1, TUBG1, SMYD5, MTHFS, HDGF,
MEPCE, MIEF1, CCT7, DUS1L, CENPV, MRPL37, SHISA8, PHB1, CIAO1, PAQR4, ELAC2, RP11-80H5.5, PYGO2, FRAT2, TRABD, REPIN1, C18ORF21, ZNF511, QARS, ADCK2, BAG6, PRIM1, COPS3, PCGF6, H1-10,
MAIP1, TAB1, SMIM45, KHSRP, VBP1, TELO2, BCS1L, PEX14, SUV39H1, CHERP, UBE2T, CHAF1A, PPM1G, TIMM29, SGTA, UBE2D2, MCM4, MCRS1, GINS2, PMF1, ZNF212, SDHAF1, CCDC106, RBM42, DNPH1,
NT5M, SLC18B1, CUEDC2, GEMIN8P4, NCAPH2, PDSS1, PXMP2, SLC25A38, NRARP, SRP68, HGH1, MED24, SLAIN1, HEY1, GPATCH3, PTGES3, MRPL16, MZT1, PRCC, PARP1, ZNF574, PPP1R8, POLD2, FOXRED2, C1orf56,
C9orf40, ZNF319, FBL, SENP3, DOHH, RBM22, ECI1, TADA1, SETD1A, DCXR, DGCR6L, UBR7, THEM6, SSNA1, HMCES, EIF4H, R3HCC1, SURF2, HSPBP1, ZBED10P, CERS1, PTPA, ZNF764, GPRASP2, LSM14A,
COASY, RPS2, RNF167, UBL4A, CAMKV, CDCA7, SMARCB1, CCT4, DEDD, BCAT2, SPATA2, SNAP47, PPP1CC, POLD1, MGME1, SUMO3, ATAD3A, PEX19, CHCHD4, MBD3, E2F6P4, MCM3, SEPHS2, ATP5MC2, CTCF,
CCDC117, SEPHS1, MRPL28, GPR27, RPS15, WRNIP1, CFAP298, MYBL2, YBX1, NCBP2AS2, MRPL38, DCLRE1A, MRM3, MPND, TRAP1, UBE2R2, FRAT1, XRCC6, ZC3HC1, PHF5A, RRM2P3, FBXL15, MRPL49, EID2, FEN1,
FRS3, NELFB, ZNF703, THOC3, GMNN, INTS15, NUP210, GDF1, SZRD1, ZNF74, MIIP, RNF220, MRFAP1, CCDC97, DHFR, GET4, MCM6, KLF14, SP9, HDAC3, IDH3G, CRYGD, PTGES2, WDR18, SDR39U1

Transcription factor: ZNF689 (zinc finger protein 689)
